Organism: Saccharomyces cerevisiae S288C
Source: Gene Ontology annotations
Aspect: biological process
Evidence codes: IEA electronic annotation

Genes annotated directly (1):
- DPM1 (dolichyl-phosphate beta-D-mannosyltransferase): involved in, IEA

Further genes annotated to more specific terms (35):
PER1, PBN1, GPI11, ERI1, SEC53, CSH1, GUP2, GPI17, CDC1, GPI8, ARV1, GUP1, GPI18, GPI2, GAA1, MCD4, DPM2, TED1, SMP3, GPI14, LAS21, GPI19, GPI12, GWT1, GAB1,
GPI15, PGA1, GPI1, CWH43, GPI13, GPI16, SPT14, CSG2, SUR1, GPI10

GO term: glycolipid biosynthetic process
The chemical reactions and pathways resulting in the formation of glycolipid, a class of 1,2-di-O-acylglycerols joined at oxygen 3 by a glycosidic linkage to a carbohydrate part (usually a mono-, di- or tri-saccharide).
Identifier: GO:0009247
Synonyms: glycolipid anabolism; glycolipid biosynthesis; glycolipid formation; glycolipid synthesis
Parent terms: is a glycolipid metabolic process; is a lipid biosynthetic process; is a carbohydrate derivative biosynthetic process
Child terms with annotated genes: GPI anchor biosynthetic process (31); glycosphingolipid biosynthetic process (3); dolichol phosphate mannose biosynthetic process (3)
